Organism: Homo sapiens
Source: Harmonizome dataset GO Biological Process Annotations 2023
Set type: biological process
Association: gene-biological process associations from curated gene annotations
Measurement: association by literature curation

Genes (15):
- ATG5 (autophagy related 5)
- PIK3C3 (phosphatidylinositol 3-kinase catalytic subunit type 3)
- ATG10 (autophagy related 10)
- ATG16L1 (autophagy related 16 like 1)
- WIPI2 (WD repeat domain, phosphoinositide interacting 2)
- ATG7 (autophagy related 7)
- WDR45B (WD repeat domain 45B)
- ATG12 (autophagy related 12)
- ATG16L2 (autophagy related 16 like 2)
- PORCN (porcupine O-acyltransferase)
- UGCG (UDP-glucose ceramide glucosyltransferase)
- WDR45 (WD repeat domain 45)
- ALOX12B (arachidonate 12-lipoxygenase, 12R type)
- APOE (apolipoprotein E)
- WIPI1 (WD repeat domain, phosphoinositide interacting 1)

Set: lipoprotein biosynthetic process
The chemical reactions and pathways resulting in the formation of any conjugated, water-soluble protein in which the nonprotein group consists of a lipid or lipids. (Gene Ontology, GO_0042158)
Link: http://amigo.geneontology.org/amigo/term/GO_0042158
